PKCD/Prkcd
Rattus norvegicus, PTMsigDB

Category: kinase substrate sites curated by PhosphoSitePlus

Substrates and sites (9):
- Ckm (creatine kinase, M-type): S128
- Irs1 (insulin receptor substrate 1): S357
- Klf4 (KLF transcription factor 4): T400
- Pa2g4 (proliferation-associated 2G4): S360
- Prkcd (protein kinase C, delta): S662
- Prkd1 (protein kinase D1): S748; S744
- Q6Q760: S1653
- Q99JE6: S1105
- Tnni3 (troponin I3, cardiac type): S23; T144; S24
